Organism: Rattus norvegicus
Source: Gene Ontology annotations
Aspect: biological process
Evidence codes: IEA electronic annotation; ISO sequence orthology

Genes annotated directly (1):
- Notch1 (notch receptor 1): involved in, IEA; ISO

GO term: coronary sinus valve morphogenesis
The process in which the structure of the coronary sinus valve is generated and organized.
Identifier: GO:0003182
Parent terms: is a heart valve morphogenesis; part of coronary sinus valve development
